Organism: Homo sapiens
Source: HumanCyc, ConsensusPathDB

Genes (7):
- CEPT1 (choline/ethanolamine phosphotransferase 1)
- CHKB (choline kinase beta)
- CPT1B (carnitine palmitoyltransferase 1B)
- PCYT1A (phosphate cytidylyltransferase 1A, choline)
- CHPT1 (choline phosphotransferase 1)
- CHKA (choline kinase alpha)
- PCYT1B (phosphate cytidylyltransferase 1B, choline)

Pathway: phosphatidylcholine biosynthesis
